Prostate DU-145 BTO:0001332 DU145 NCI60
Homo sapiens, Enrichr library ProteomicsDB 2020

Set type: proteins with high abundance in a cell line or tissue by mass spectrometry
Resource: https://www.proteomicsdb.org/

Genes (161):
S100A6, BMI1, AHDC1, LATS1, RPS28, PHF21A, SEMA3C, EPG5, FAM168A, PA2G4, UPP1, SRXN1, KRT7, ADK, MYO5C, LYST, SREBF2, RPL12, CASZ1, RPL19, NAP1L1, CSPP1, CFL1, NEDD4, NDEL1,
NABP2, AHSG, FAM177A1, C19orf33, KDM6A, REST, FBXO11, MICAL3, ZBTB25, PDCD5, ANKRD35, SNRPF, USP40, EIF4A1, TBX3, TXNRD1, PLAU, SNRPD2, CKB, CLIC1, RPL18, NACA, TJP2, PDLIM2, FLNB,
RUFY2, MSRB3, SEPTIN10, ARNT, RPL5, STRN3, RPL26, RPL32, RPS27A, FEZ2, UCHL1, PPP1R35, LMTK2, ANKRD39, ADAT1, NQO1, DNAJB4, LARP6, TRERF1, RPL29, PPP1R11, CSTB, PSMC2, CFL2, TUFT1,
AP4S1, PLXNA2, DTD2, TNC, RANBP1, UBQLN4, RHPN2, EFHD2, UBE2T, DHX16, FAAP100, AASDHPPT, RBMS2, FCER1G, MANSC1, PLEKHG4, SQSTM1, TTC21B, ITGB8, GSR, TRIP11, UBXN2A, LPP, PLIN3, SOD1,
RPP14, TAF10, RPL8, UGDH, RPL30, HPCAL1, RGL2, RPS2, PDXK, TMOD3, VCP, RUSC1, HLCS, BOLA2B, SRSF8, UAP1, TAGLN2, CBR1, GTF2IRD1, NANS, TPCN1, SIK2, SFN, EIF1AY, YBX1,
POLI, STARD13, BCOR, PSMD4, PGAM1, RBMX, SNX14, ZBTB2, ALDOA, EPC1, OIP5, BARD1, EIF4B, NNMT, TNRC18, SENP6, SCEL, DTX2, PTMA, PAFAH1B2, ZNF24, ALKBH8, AHNAK2, SHC1, ANP32E,
CRKL, DPYSL2, ARHGAP39, CBFA2T2, LRRC20, EVI5, ACTN4, PANK3, PHF12, TNRC6C, TGM2
